Organism: Caenorhabditis elegans
Source: Alliance of Genome Resources curated wild-type expression

Genes expressed here (119):
- M04G7.1 (ShKT domain-containing protein): (Nematoda Life Stage, RNA in situ) PMID:22759833
- ubc-3 (UBC core domain-containing protein;UBIQUITIN_CONJUGAT_2 domain-containing protein): (Nematoda Life Stage, in situ reporter) PMID:15338614
- aagr-3 (Glucosidase II subunit alpha): (Nematoda Life Stage, in situ reporter) PMID:15338614
- moc-1 (MoaB/Mog domain-containing protein): (Nematoda Life Stage, in situ reporter) PMID:15338614
- pezo-1 (Piezo-type mechanosensitive ion channel component 1): (Nematoda Life Stage, in situ reporter) PMID:34854875; (Nematoda Life Stage, in situ reporter) PMID:35100363
- paqr-1 (Adiponectin receptor protein 1;Progestin and adipoQ receptor-like protein 1): (Nematoda Life Stage, in situ reporter) PMID:21712952
- H27A22.1 (Glutaminyl-peptide cyclotransferase): (Nematoda Life Stage, in situ reporter) PMID:15338614
- mir-252 (ncRNA): (Nematoda Life Stage, in situ reporter) PMID:18981266
- nstp-4 (UDP-N-acetylglucosamine/UDP-N-acetylgalactosaminetransporter nstp-4): (Nematoda Life Stage, in situ reporter) PMID:17652078; (Nematoda Life Stage, in situ reporter) PMID:15338614
- mig-23 (Nucleoside-diphosphatase mig-23): (Nematoda Life Stage, in situ reporter) PMID:15338614
- peb-1 (FLYWCH-type zinc finger-containing protein peb-1): (Nematoda Life Stage, immunohistochemistry) PMID:11203704
- pdi-6 (Protein disulfide-isomerase A6 homolog): (Nematoda Life Stage, in situ reporter) PMID:15338614
- pps-1 (Sulfate adenylyltransferase): (Nematoda Life Stage, in situ reporter) PMID:16497669
- pbrm-1 (Bromo domain-containing protein;HMG box domain-containing protein): (Nematoda Life Stage, in situ reporter) PMID:15338614
- unc-64 (Syntaxin-1A homolog): (Nematoda Life Stage, in situ reporter) PMID:26291158
- sel-9 (Suppressor/enhancer of lin-12 protein 9): (Nematoda Life Stage, in situ reporter) PMID:15338614
- let-7 (ncRNA): (Nematoda Life Stage, in situ reporter) PMID:18981266
- B0280.7 (uncharacterized protein): (Nematoda Life Stage, in situ reporter) PMID:15338614
- tsn-1 (Staphylococcal nuclease domain-containing protein 1): (Nematoda Life Stage, in situ reporter) PMID:15338614
- snt-1 (C2 domain-containing protein;Synaptotagmin-1): (Nematoda Life Stage, in situ reporter) PMID:26291158
- myo-2 (Myosin-2): (Nematoda Life Stage, in situ reporter) PMID:7925019
- mir-71 (ncRNA): (Nematoda Life Stage, in situ reporter) PMID:18981266
- frl-1 (GBD/FH3 domain-containing protein): (Nematoda Life Stage, in situ reporter) PMID:15338614
- ntfc-1 (Cytosolic purine 5'-nucleotidase): (Nematoda Life Stage, in situ reporter) PMID:15338614
- mir-53 (ncRNA): (Nematoda Life Stage, in situ reporter) PMID:18981266
- syd-2 (Liprin-alpha): (Nematoda Life Stage, in situ reporter) PMID:26291158
- F53B1.2 (Sphingomyelin synthase-related 1): (Nematoda Life Stage, in situ reporter) PMID:15338614
- unc-11 (Phosphatidylinositol-binding clathrin assembly protein unc-11): (Nematoda Life Stage, in situ reporter) PMID:26291158
- let-754 (Adenylate kinase): (Nematoda Life Stage, in situ reporter) PMID:15338614
- F54F11.1 (SGNH_hydro domain-containing protein): (Nematoda Life Stage, RNA in situ) PMID:22759833
- nhr-112 (Nuclear receptor domain-containing protein): (Nematoda Life Stage, in situ reporter) PMID:15338614
- tars-1 (Threonine--tRNA ligase, cytoplasmic;threonine--tRNA ligase): (Nematoda Life Stage, in situ reporter) PMID:15338614
- hgap-2 (Ral GTPase-activating protein subunit alpha/beta N-terminal domain-containing protein;Rap-GAP domain-containing protein): (Nematoda Life Stage, in situ reporter) PMID:15338614
- rer-1 (Protein RER1 homolog): (Nematoda Life Stage, in situ reporter) PMID:15338614
- phat-3 (ShKT domain-containing protein): (Nematoda Life Stage, in situ reporter) PMID:18927627; (Nematoda Life Stage, in situ reporter) PMID:15375261
- cct-4 (T-complex protein 1 subunit delta): (Nematoda Life Stage, in situ reporter) PMID:15338614
- samt-1 (Molybdate-anion transporter): (Nematoda Life Stage, in situ reporter) PMID:15338614
- tap-1 (TGF-beta-activated kinase 1 and MAP3K7-binding protein 1): (Nematoda Life Stage, in situ reporter) PMID:15338614
- rpl-12 (Large ribosomal subunit protein uL11): (Nematoda Life Stage, in situ reporter) PMID:15338614
- Y62F5A.9 (uncharacterized protein): (Nematoda Life Stage, RNA in situ) PMID:22759833
- cls-3 (Protein CLASP-3): (Nematoda Life Stage, in situ reporter) PMID:7581455
- dog-1 (Helicase ATP-binding domain-containing protein): (Nematoda Life Stage, in situ reporter) PMID:15338614
- fbxc-20 (F-box C protein): (Nematoda Life Stage, in situ reporter) PMID:15338614
- myrf-1 (Myelin regulatory factor homolog 1, N-terminal): (Nematoda Life Stage, in situ reporter) PMID:15338614
- ric-4 (Synaptosomal-associated protein): (Nematoda Life Stage, in situ reporter) PMID:26291158
- rbm-26 (C3H1-type domain-containing protein;RRM domain-containing protein): (Nematoda Life Stage, in situ reporter) PMID:17712020; (Nematoda Life Stage, in situ reporter) PMID:15338614
- cav-2 (Caveolin-2): (Nematoda Life Stage, in situ reporter) PMID:15338614
- scl-5 (SCP domain-containing protein): (Nematoda Life Stage, RNA in situ) PMID:22759833
- aat-1 (Large neutral amino acids transporter small subunit 1): (Nematoda Life Stage, in situ reporter) PMID:15338614
- copb-1 (Coatomer subunit beta): (Nematoda Life Stage, in situ reporter) PMID:15338614
- atf-6 (Transcription factor atf-6 homolog): (Nematoda Life Stage, in situ reporter) PMID:17244357
- srr-6 (ABC transmembrane type-1 domain-containing protein): (Nematoda Life Stage, in situ reporter) PMID:15338614
- erp-44.1 (Thioredoxin domain-containing protein): (Nematoda Life Stage, in situ reporter) PMID:15338614
- unc-75 (RRM domain-containing protein): (Nematoda Life Stage, in situ reporter) PMID:12906792
- lin-4 (ncRNA): (Nematoda Life Stage, in situ reporter) PMID:18981266
- phat-8 (ShKT domain-containing protein): (Nematoda Life Stage, RNA in situ) PMID:22759833
- F56B6.6 (CC domain-containing protein): (Nematoda Life Stage, in situ reporter) PMID:16480708
- hut-1 (UAA transporter): (Nematoda Life Stage, in situ reporter) PMID:19270184
- clp-9 (Calpain catalytic domain-containing protein;RanBP2-type domain-containing protein): (Nematoda Life Stage, in situ reporter) PMID:15338614
- nas-5 (Zinc metalloproteinase nas-5): (Nematoda Life Stage, in situ reporter) PMID:20109220
- phy-4 (Fe2OG dioxygenase domain-containing protein): (Nematoda Life Stage, immunohistochemistry) PMID:18276589; (Nematoda Life Stage, in situ reporter) PMID:18276589
- vav-1 (Protein vav;Protein vav-1): (Nematoda Life Stage, in situ reporter) PMID:16213217
- Y76B12C.3 (Selenoprotein F;Selenoprotein F/M domain-containing protein): (Nematoda Life Stage, in situ reporter) PMID:15338614
- kin-36 (Protein kinase domain-containing protein): (Nematoda Life Stage, RNA in situ) PMID:22759833
- ttc-36 (Tetratricopeptide repeat protein 36): (Nematoda Life Stage, in situ reporter) PMID:15338614
- C23H4.6 (AAA_23 domain-containing protein;RecF/RecN/SMC N-terminal domain-containing protein): (Nematoda Life Stage, in situ reporter) PMID:15338614
- pqn-75 (Basic proline-rich protein;Basic proline-rich protein-like;Prion-like-(Q/N-rich)-domain-bearing protein): (fully-elongated embryo Ce, expression assay) PMID:28916707; (3-fold embryo Ce, expression assay) PMID:28916707; 2 more
- adah-1 (adenosine deaminase): (Nematoda Life Stage, in situ reporter) PMID:15338614
- ttc-4 (Cns1/TTC4 wheel domain-containing protein): (Nematoda Life Stage, in situ reporter) PMID:15338614
- nlr-1 (Neurexin like receptor 1): (Nematoda Life Stage, in situ reporter) PMID:15338614
- npp-15 (Nuclear pore complex protein 15): (Nematoda Life Stage, in situ reporter) PMID:15338614
- srh-269 (Serpentine Receptor, class H): (Nematoda Life Stage, in situ reporter) PMID:29293491
- nsf-1 (Vesicle-fusing ATPase): (Nematoda Life Stage, in situ reporter) PMID:26291158
- F15D4.4 (Peptidase C1A papain C-terminal domain-containing protein): (Nematoda Life Stage, RNA in situ) PMID:22759833
- nhr-60 (Nuclear hormone receptor family member nhr-60): (Nematoda Life Stage, in situ reporter) PMID:17579999
- pha-4 (Defective pharyngeal development protein 4): (Nematoda Life Stage, immunohistochemistry) PMID:9584117
- Y54F10AL.1 (GDT1 family protein): (Nematoda Life Stage, in situ reporter) PMID:15338614
- maea-1 (E3 ubiquitin-protein transferase MAEA): (Nematoda Life Stage, in situ reporter) PMID:15338614
- rgef-1 (Ras guanyl-releasing protein 3): (Nematoda Life Stage, in situ reporter) PMID:26291158
- bltp-3B (Chorein N-terminal domain-containing protein): (Nematoda Life Stage, in situ reporter) PMID:15338614
- cpi-2 (Cystatin cpi-2): (Nematoda Life Stage, in situ reporter) PMID:16857685
- pst-2 (Adenosine 3'-phospho 5'-phosphosulfate transporter 2): (Nematoda Life Stage, in situ reporter) PMID:20529843
- xpf-1 (DNA repair endonuclease XPF): (Nematoda Life Stage, in situ reporter) PMID:15338614
- tbb-1 (Tubulin beta chain): (Nematoda Life Stage, in situ reporter) PMID:26291158
- nhr-48 (Nuclear hormone receptor family member nhr-48;Nuclear receptor domain-containing protein): (Nematoda Life Stage, in situ reporter) PMID:14738886
- tag-96 (GHMP kinase C-terminal domain-containing protein;Galactokinase): (Nematoda Life Stage, in situ reporter) PMID:15338614
- tbb-2 (Tubulin beta-2 chain): (Nematoda Life Stage, in situ reporter) PMID:15338614
- srf-3 (UDP-galactose/UDP-N-acetylglucosamine transporter srf-3): (Nematoda Life Stage, in situ reporter) PMID:15123614
- sams-4 (putative S-adenosylmethionine synthase 4): (Nematoda Life Stage, RNA in situ) PMID:22759833
- nhr-50 (Nuclear receptor domain-containing protein): (Nematoda Life Stage, in situ reporter) PMID:15338614
- phat-1 (ShKT domain-containing protein): (Nematoda Life Stage, in situ reporter) PMID:18927627
- uggt-1 (UDP-Glucose Glycoprotein glucosylTransferase): (Nematoda Life Stage, in situ reporter) PMID:15338614
- nhr-108 (Nuclear hormone receptor family member nhr-108): (Nematoda Life Stage, in situ reporter) PMID:22759833
- snx-1 (PX domain-containing protein): (Nematoda Life Stage, in situ reporter) PMID:15338614
- tat-2 (Phospholipid-transporting ATPase): (L4 larva Ce, in situ reporter) PMID:18831765; (adult Ce, in situ reporter) PMID:18831765
- cpl-1 (Cathepsin L-like): (Nematoda Life Stage, immunohistochemistry) PMID:11707440
- sms-1 (Phosphatidylcholine:ceramide cholinephosphotransferase 1): (Nematoda Life Stage, in situ reporter) PMID:27711049
- B0507.1 (EB domain-containing protein): (Nematoda Life Stage, in situ reporter) PMID:19372275; (Nematoda Life Stage, in situ reporter) PMID:18927627
- rcan-1 (Calcipressin-like protein): (Nematoda Life Stage, in situ reporter) PMID:12684004
- rpl-34 (Large ribosomal subunit protein eL34): (Nematoda Life Stage, in situ reporter) PMID:15338614
- Y47D3A.14 (CMP/dCMP-type deaminase domain-containing protein): (Nematoda Life Stage, RNA in situ) PMID:22759833
- ucr-2.3 (Peptidase M16 N-terminal domain-containing protein): (Nematoda Life Stage, RNA in situ) PMID:22759833
- F26A1.8 (Membrane transporter protein): (Nematoda Life Stage, in situ reporter) PMID:15338614
- nas-12 (Zinc metalloproteinase nas-12): (Nematoda Life Stage, in situ reporter) PMID:15338614; (Nematoda Life Stage, in situ reporter) PMID:20109220
- dhc-1 (Dynein heavy chain, cytoplasmic): (Nematoda Life Stage, in situ reporter) PMID:15338614
- ckb-2 (Choline kinase B2): (Nematoda Life Stage, in situ reporter) PMID:15338614
- pqn-25 (Prion-like-(Q/N-rich) domain-bearing protein 25): (Nematoda Life Stage, RNA in situ) PMID:22759833
- snb-1 (Synaptobrevin-1): (Nematoda Life Stage, in situ reporter) PMID:26291158
- hsp-3 (Heat shock 70 kDa protein C): (Nematoda Life Stage, in situ reporter) PMID:15338614
- mct-6 (Major facilitator superfamily (MFS) profile domain-containing protein): (Nematoda Life Stage, in situ reporter) PMID:15338614
- pst-1 (Adenosine 3'-phospho 5'-phosphosulfate transporter 1): (Nematoda Life Stage, in situ reporter) PMID:19920077
- copd-1 (putative coatomer subunit delta): (Nematoda Life Stage, in situ reporter) PMID:15338614
- hlh-6 (Helix-loop-helix protein 6): (Nematoda Life Stage, in situ reporter) PMID:15338614
- C38H2.2 (Glycoprotein-N-acetylgalactosamine 3-beta-galactosyltransferase 1): (Nematoda Life Stage, in situ reporter) PMID:15338614
- unc-108 (Ras-related protein Rab-2): (Nematoda Life Stage, in situ reporter) PMID:26291158
- Y41D4A.4 (Transmembrane 9 superfamily member): (Nematoda Life Stage, in situ reporter) PMID:15338614
- sams-3 (putative S-adenosylmethionine synthase 3): (Nematoda Life Stage, in situ reporter) PMID:15338614
- ilys-6 (Invertebrate-type lysozyme 6): (Nematoda Life Stage, in situ reporter) PMID:27525822
- spot-1 (Putative methyltransferase spot-1): (Nematoda Life Stage, in situ reporter) PMID:15338614

Further genes annotated to more specific terms (29):
chs-2, F15D4.5, F59B2.12, gly-15, hlh-2, inx-11, inx-18, inx-3, inx-7, inx-9, kel-1, kpc-1, lys-8, phat-2, phat-4, phat-5, phat-6, pqn-8, rig-5, rsef-1, scl-3, sptf-3, srlf-30, T05B4.13, unc-7,
wrt-3, Y110A2AL.2, Y8A9A.2, ztf-11

Structure: pharyngeal gland cell
Secretory gland cell of the pharynx
Identifier: WBbt:0005788
Parent terms: is a gland cell; is a pharyngeal cell
Child terms with annotated genes: g2 (27); g1 (32)
